GO term: regulation of toll-like receptor 3 signaling pathway
Species: Mus musculus
Database: Gene Ontology annotations
Description: Any process that modulates the frequency, rate, or extent of toll-like receptor 3 signaling pathway.
Identifier: GO:0034139
Synonyms: regulation of TLR3 signaling pathway; regulation of toll-like receptor 3 signalling pathway
Parent terms: is a regulation of cytoplasmic pattern recognition receptor signaling pathway
Regulates: regulates toll-like receptor 3 signaling pathway
Child terms with annotated genes: negative regulation of toll-like receptor 3 signaling pathway (4); positive regulation of toll-like receptor 3 signaling pathway (6)
Aspect: biological process
Evidence codes: IEA electronic annotation; IMP mutant phenotype; ISO sequence orthology

Genes annotated directly (4):
- Src (src proto-oncogene, non-receptor tyrosine kinase): involved in, IEA; ISO
- Tlr3 (toll-like receptor 3): acts upstream of or within, ISO
- Znrf1 (zinc and ring finger 1): acts upstream of or within, ISO
- Hcfc2 (host cell factor C2): acts upstream of or within, IMP (occurs in macrophage) PMID:28970238

Further genes annotated to more specific terms (9):
F2rl1, Ptpn22, Tnfaip3, Ubqln1, Tirap, Peli1, Rnf170, Trim3, Wdfy1
